# Kleefstra syndrome 1

Organism: Xenopus laevis
Source: Alliance of Genome Resources disease annotations
Evidence codes: IEA electronic annotation

A Kleefstra syndrome that is characterized by severe mental retardation, hypotonia, microcephaly, epileptic seizures, flat face with hypertelorism, synophrys, anteverted nares, everted lower lip, carp mouth with macroglossia, and heart defects and that has material basis in a microdeletion in the chromosome region 9q34.3 or by a point mutation in the EHMT1 gene located in that region.

Associated genes (2):
- ehmt1.L (euchromatic histone-lysine N-methyltransferase 1 L homeolog): implicated via orthology, IEA based on EHMT1 (Hsa)
- ehmt1.S (euchromatic histone-lysine N-methyltransferase 1 S homeolog): implicated via orthology, IEA based on EHMT1 (Hsa)

Identifier: DOID:0060352
Synonyms: 9q34.3 deletion syndrome; 9q34.3 microdeletion syndrome; 9q34 deletion syndrome; 9q subtelomeric deletion syndrome; 9q- syndrome; chromosome 9q34.3 deletion syndrome
Parent terms: is a autosomal dominant disease; is a chromosomal deletion syndrome; is a Kleefstra syndrome
